Organism: Candida dubliniensis CD36
Source: Gene Ontology annotations
Aspect: biological process
Evidence codes: IEA electronic annotation

Genes annotated directly (1):
- MYO2 (myosin 2): acts upstream of or within, IEA

Further genes annotated to more specific terms (2):
IQG1, SAC6

GO term: actin filament bundle organization
A process that results in the assembly, arrangement of constituent parts, or disassembly of an actin filament bundle.
Identifier: GO:0061572
Parent terms: is a actin filament organization
Child terms with annotated genes: actin filament bundle assembly (2); actin filament bundle distribution (2); formin-nucleated actin cable organization (2)
